Organism: Homo sapiens
Source: miEAA, GO Annotations indirect mature

microRNAs (96):
- hsa-miR-124-3p
- hsa-miR-6742-3p
- hsa-miR-6785-5p
- hsa-miR-1202
- hsa-miR-6720-5p
- hsa-miR-4768-3p
- hsa-miR-3672
- hsa-miR-7106-5p
- hsa-miR-7-5p
- hsa-miR-766-5p
- hsa-miR-629-3p
- hsa-miR-4537
- hsa-miR-5186
- hsa-miR-6499-3p
- hsa-miR-6849-3p
- hsa-miR-7977
- hsa-miR-324-5p
- hsa-miR-3972
- hsa-miR-548s
- hsa-miR-6736-3p
- hsa-miR-939-5p
- hsa-miR-1227-3p
- hsa-miR-6867-3p
- hsa-miR-6883-5p
- hsa-miR-6771-3p
- hsa-miR-4755-3p
- hsa-miR-106b-3p
- hsa-miR-939-3p
- hsa-miR-6763-5p
- hsa-miR-483-5p
- hsa-miR-8055
- hsa-miR-4713-5p
- hsa-miR-6880-5p
- hsa-miR-4267
- hsa-miR-3127-3p
- hsa-miR-3606-5p
- hsa-miR-129-5p
- hsa-miR-323b-3p
- hsa-miR-580-5p
- hsa-miR-6852-5p
- hsa-miR-7847-3p
- hsa-miR-1271-3p
- hsa-miR-149-3p
- hsa-miR-7854-3p
- hsa-miR-1343-3p
- hsa-miR-3190-5p
- hsa-miR-3150a-3p
- hsa-miR-149-5p
- hsa-miR-765
- hsa-miR-16-2-3p
- hsa-miR-8089
- hsa-miR-4538
- hsa-miR-214-5p
- hsa-miR-550b-2-5p
- hsa-miR-4667-5p
- hsa-miR-6783-5p
- hsa-miR-377-5p
- hsa-miR-3926
- hsa-miR-4700-5p
- hsa-miR-6512-3p
- hsa-miR-4421
- hsa-miR-5093
- hsa-miR-6825-5p
- hsa-miR-652-3p
- hsa-miR-5699-3p
- hsa-miR-6811-3p
- hsa-miR-508-5p
- hsa-miR-3175
- hsa-miR-5006-5p
- hsa-miR-4453
- hsa-miR-6783-3p
- hsa-miR-6514-3p
- hsa-miR-195-3p
- hsa-miR-6832-3p
- hsa-miR-4728-5p
- hsa-miR-6840-3p
- hsa-miR-4722-5p
- hsa-miR-6851-5p
- hsa-miR-1343-5p
- hsa-miR-550a-5p
- hsa-miR-193b-3p
- hsa-miR-6756-3p
- hsa-miR-455-3p
- hsa-miR-766-3p
- hsa-miR-665
- hsa-miR-615-3p
- hsa-miR-6134
- hsa-miR-6086
- hsa-miR-3145-5p
- hsa-miR-6516-5p
- hsa-miR-92a-3p
- hsa-miR-4786-5p
- hsa-miR-6732-3p
- hsa-miR-6864-3p
- hsa-miR-3689d
- hsa-miR-550a-3-5p

microRNA set: L-cysteine catabolic process (GO:0019448)
